Organism: Caenorhabditis elegans
Source: WormBase anatomy annotations

Genes expressed here (3):
- hcp-3 (Histone H3-like centromeric protein hcp-3): uncertain, WBPaper00005281
- hlh-1 (Myoblast determination protein 1 homolog): WBPaper00001358; WBPaper00002044
- pha-1 (F-box domain-containing protein;FTH domain-containing protein): WBPaper00002047

Structure: Cppppaa
Embryonic cell of pedigree Cppppaa.
Identifier: WBbt:0006452
Parent terms: is a body wall muscle cell from C lineage; is a embryonic cell; is a DMR muscle
